BL323 (MSH2)
Homo sapiens, Harmonizome dataset NURSA Protein Complexes

Set type: protein complex
Association: protein-protein complex associations by identification of protein in complex recovered using IP-MS
Measurement: protein complex by immuno-precipitation followed by mass spectrometry

Genes (105):
ACTB ACTBL2 ACTC1 ACTL6A ALPI ARFGEF2 BANF1 CLTC CPSF1 DCD DDB1 DDX17 DDX21 DDX5 DHX9 DSP DYNC1H1 EEF1A2 GATAD2B GTF2I H1-1 H2AC8 H4C16 HCFC1 HNRNPC
HNRNPK HNRNPU HRNR HSP90AA1 HSP90B1 HSPA1B HSPA1L HSPA5 HSPA6 HSPA8 HSPB1 IQGAP1 JUP LARP1 LARS1 LMNA LMO7 LRIG2 LYZ MATR3 MOV10 MSH2 MYCBP MYH9 MYL12A
MYL6 MYL9 NDRG1 NOLC1 NOP56 NUCLEOLIN NUMA1 OTUD4 PABPC1 PABPC4 PARP1 PCBP1 PCBP2 PPIB PRDX6 PRKDC RBBP4 RBMXL1 RFC4 RIF1 RPL11 RPL12 RPL18 RPL23A RPL7
RPLP0 RPLP1 RPLP2 RPS14 RPS15A RPS16 RPS27A RPS7 RPS8 S100A7 S100A8 SF3B3 SRP14 SRRM2 SRSF7 SUGP1 TMPO TOP2A TOP2B TPM1 TPM3 TUBA1B TUBA3E TUBB TUBB4B
VIM XRCC5 XRCC6 YBX1 YBX3
